Organism: Drosophila melanogaster
Source: FlyBase phenotype annotations (phenotypic class, or the anatomical structure affected)

Genes whose perturbation gives this phenotype (6):
- crol (crooked legs): crol<04418> PMID:9521911
- klu (klumpfuss): klu<212lR51C> PMID:9272953
- sc (scute): sc<Act5C.PS> PMID:7789260
- Vang (Van Gogh): Vang<stbm-6> PMID:9463361
- wg (wingless): wg<l-16> PMID:9338778; wg<P> PMID:9338778
- y (yellow): y<vs5> PMID:9738883; y<mws2> PMID:9738883; y<mws3> PMID:9738883; 14 more

Further genes annotated to more specific terms (8):
- dachs (dachs)
- Poxn (Pox neuro)
- tsh (teashirt)
- Gug (Grunge)
- esc (extra sexcombs)
- en (engrailed)
- sca (scabrous)
- Ubx (Ultrabithorax)

Phenotype: metathoracic leg sensillum
Any sensillum (FBbt:00007152) that is part of some metathoracic leg (FBbt:00004707).
Identifier: FBbt:00004420
Parent terms: is a leg sensillum; is a adult metathoracic sensillum; part of metathoracic leg
Child terms with annotated genes: metathoracic leg taste bristle (1); metathoracic coxal trichoid sensillum (2); metathoracic leg mechanosensory bristle (5)
